# UAGGCAC

Organism: Homo sapiens
Source: miEAA, miRBase Seed family mature

microRNAs (1):
- hsa-miR-4423-3p
